Gene list: SULT2B1
Species: Homo sapiens
Database: Harmonizome dataset Pathway Commons Protein-Protein Interactions
Description: sulfotransferase family, cytosolic, 2B, member 1. Sulfotransferase enzymes catalyze the sulfate conjugation of many hormones, neurotransmitters, drugs, and xenobiotic compounds. These cytosolic enzymes are different in their tissue distributions and substrate specificities. The gene structure (number and length of exons) is similar among family members. This gene sulfates dehydroepiandrosterone but not 4-nitrophenol, a typical substrate for the phenol and estrogen sulfotransferase subfamilies. Two alternatively spliced variants that encode different isoforms have been described. [provided by RefSeq, Jul 2008] (NCBI Entrez Gene Database, 6820)
Link: http://www.ncbi.nlm.nih.gov/gene/6820
Set type: interacting protein
Association: protein-protein associations from low-throughput or high-throughput protein-protein interaction data
Measurement: association by data aggregation

Genes (2):
- FLACC1 (flagellum associated containing coiled-coil domains 1)
- SULT1E1 (sulfotransferase family 1E member 1)
